microRNA: hsa-miR-155-5p (part 2 of 3)
Species: Homo sapiens
Database: DIANA-TarBase v9

Targets supported by HITS-CLIP, Microarrays, RNA-Seq, pSILAC (3):
AXL, RAB5C, TXNDC12

Targets supported by HITS-CLIP, Microarrays, RNA-Seq, qCLASH (1):
- ASAP2 (ArfGAP with SH3 domain, ankyrin repeat and PH domain 2)

Targets supported by HITS-CLIP, Microarrays, pSILAC (1):
LPL

Targets supported by HITS-CLIP, Microarrays, qCLASH (2):
SSBP3, ZWILCH

Targets supported by HITS-CLIP, Other, PAR-CLIP (1):
RAC1

Targets supported by HITS-CLIP, Other, PAR-CLIP, RNA-Seq (2):
CAB39, MIDN

Targets supported by HITS-CLIP, PAR-CLIP (42):
- AKAP11 (A-kinase anchoring protein 11)
- ATRX (ATRX chromatin remodeler)
- AZI2 (5-azacytidine induced 2)
- BBS7 (Bardet-Biedl syndrome 7)
- BCL9 (BCL9 transcription coactivator)
- BLZF1 (basic leucine zipper nuclear factor 1)
- CBFA2T2 (CBFA2/RUNX1 partner transcriptional co-repressor 2)
- CNOT6 (CCR4-NOT transcription complex subunit 6)
- CNST (consortin, connexin sorting protein)
- DCUN1D1 (defective in cullin neddylation 1 domain containing 1)
- DMXL1 (Dmx like 1)
- EEA1 (early endosome antigen 1)
- EIF2A (eukaryotic translation initiation factor 2A)
- FAM168A (family with sequence similarity 168 member A)
- GPATCH8 (G-patch domain containing 8)
- HELZ (helicase with zinc finger)
- HNRNPA2B1 (heterogeneous nuclear ribonucleoprotein A2/B1)
- ITPR1 (inositol 1,4,5-trisphosphate receptor type 1)
- KYAT3 (kynurenine aminotransferase 3)
- LANCL1 (LanC like glutathione S-transferase 1)
- LMLN (leishmanolysin like peptidase)
- LOC128125822 (uncharacterized LOC128125822)
- MON2 (MON2 regulator of endosome-to-Golgi trafficking)
- NBEA (neurobeachin)
- NDFIP2 (Nedd4 family interacting protein 2)
- NKD1 (NKD inhibitor of Wnt signaling pathway 1)
- OAZ1 (ornithine decarboxylase antizyme 1)
- PCNX1 (pecanex 1)
- PPID (peptidylprolyl isomerase D)
- PSMA5 (proteasome 20S subunit alpha 5)
- PTPRD (protein tyrosine phosphatase receptor type D)
- PURA (purine rich element binding protein A)
- SALL1 (spalt like transcription factor 1)
- SATB1 (SATB homeobox 1)
- SLMAP (sarcolemma associated protein)
- SPG11 (SPG11 vesicle trafficking associated, spatacsin)
- TADA1 (transcriptional adaptor 1)
- TBL1XR1 (TBL1X/Y related 1)
- TPGS2 (tubulin polyglutamylase complex subunit 2)
- URB1 (URB1 ribosome biogenesis factor)
- VCPIP1 (valosin containing protein interacting protein 1)
- ZBTB20 (zinc finger and BTB domain containing 20)

Targets supported by HITS-CLIP, PAR-CLIP, RNA-Seq (5):
- TRIM2 (tripartite motif containing 2)
- PRPF8 (pre-mRNA processing factor 8)
- RPS6KA3 (ribosomal protein S6 kinase A3)
- GATAD2A (GATA zinc finger domain containing 2A)
- EFEMP1 (EGF-like fibulin extracellular matrix protein 1)

Targets supported by HITS-CLIP, PAR-CLIP, RNA-Seq, pSILAC (2):
INTS10, RIF1

Targets supported by HITS-CLIP, PAR-CLIP, RNA-Seq, pSILAC, qCLASH (2):
FOXK1, PGRMC2

Targets supported by HITS-CLIP, PAR-CLIP, RNA-Seq, qCLASH (2):
GYG1, KDM5B

Targets supported by HITS-CLIP, PAR-CLIP, pSILAC (1):
- VEZF1 (vascular endothelial zinc finger 1)

Targets supported by HITS-CLIP, PAR-CLIP, pSILAC, qCLASH (2):
- NOTCH2 (notch receptor 2)
- SNAP29 (synaptosome associated protein 29)

Targets supported by HITS-CLIP, PAR-CLIP, qCLASH (6):
ZFP36, IRS2, ZNF431, MTOR, GDE1, PHKB

Targets supported by HITS-CLIP, RNA-Seq (7):
- TBL2 (transducin beta like 2)
- SESN3 (sestrin 3)
- ITPRIP (inositol 1,4,5-trisphosphate receptor interacting protein)
- POLR2B (RNA polymerase II subunit B)
- TMEM237 (transmembrane protein 237)
- CHSY1 (chondroitin sulfate synthase 1)
- LZTFL1 (leucine zipper transcription factor like 1)

Targets supported by HITS-CLIP, RNA-Seq, pSILAC (1):
ANPEP

Targets supported by HITS-CLIP, RNA-Seq, qCLASH (1):
PDK4

Targets supported by HITS-CLIP, pSILAC (4):
- RAB6C (RAB6C, member RAS oncogene family)
- PPFIBP1 (PPFIB scaffold protein 1)
- SIN3A (SIN3 transcription regulator family member A)
- FUBP3 (far upstream element binding protein 3)

Targets supported by HITS-CLIP, qCLASH (6):
ATP2C1, COPA, CTNNAL1, GTF3C4, RPS3, RUFY3

Targets supported by Immunohistochemistry, Luciferase Reporter Assay, Other, RNA-Seq, Western Blot, qPCR (1):
- MAP3K10 (mitogen-activated protein kinase kinase kinase 10)

Targets supported by Luciferase Reporter Assay (10):
AGTR1, FGF7, IKBKE, KSR1, MAF, MLH1, MSH2, RREB1, TSHZ3, ZNF28

Targets supported by Luciferase Reporter Assay, Microarrays (4):
- APC (APC regulator of Wnt signaling pathway)
- DOCK1 (dedicator of cytokinesis 1)
- GPM6B (glycoprotein M6B)
- RNF123 (ring finger protein 123)

Targets supported by Luciferase Reporter Assay, Microarrays, Other (1):
- EXOSC2 (exosome component 2)

Targets supported by Luciferase Reporter Assay, Microarrays, Other, PAR-CLIP (3):
- PRKAR1A (protein kinase cAMP-dependent type I regulatory subunit alpha)
- TRAK1 (trafficking kinesin protein 1)
- ZNF652 (zinc finger protein 652)

Targets supported by Luciferase Reporter Assay, Microarrays, Other, PAR-CLIP, RNA-Seq (5):
- FAM199X (family with sequence similarity 199, X-linked)
- MRPL18 (mitochondrial ribosomal protein L18)
- PALS1 (protein associated with LIN7 1, MAGUK p55 family member)
- RAB11FIP2 (RAB11 family interacting protein 2)
- TSPAN14 (tetraspanin 14)

Targets supported by Luciferase Reporter Assay, Microarrays, Other, PAR-CLIP, RNA-Seq, Western Blot, pSILAC (1):
CSNK1A1

Targets supported by Luciferase Reporter Assay, Microarrays, Other, PAR-CLIP, RNA-Seq, pSILAC (2):
PICALM, UBQLN1

Targets supported by Luciferase Reporter Assay, Microarrays, Other, PAR-CLIP, RNA-Seq, qCLASH (1):
WEE1

Targets supported by Luciferase Reporter Assay, Microarrays, Other, PAR-CLIP, Western Blot (1):
TAB2

Targets supported by Luciferase Reporter Assay, Microarrays, Other, RNA-Seq (2):
- KLHL5 (kelch like family member 5)
- MCM8 (minichromosome maintenance 8 homologous recombination repair factor)

Targets supported by Luciferase Reporter Assay, Microarrays, Other, pSILAC (1):
MRPS27

Targets supported by Luciferase Reporter Assay, Microarrays, PAR-CLIP (1):
- LDOC1 (LDOC1 regulator of NFKB signaling)

Targets supported by Luciferase Reporter Assay, Microarrays, PAR-CLIP, RNA-Seq, Western Blot, qPCR (1):
SKI

Targets supported by Luciferase Reporter Assay, Microarrays, PAR-CLIP, RNA-Seq, pSILAC (1):
ANXA2

Targets supported by Luciferase Reporter Assay, Microarrays, RNA-Seq, Western Blot (1):
- RELA (RELA proto-oncogene, NF-kB subunit)

Targets supported by Luciferase Reporter Assay, Microarrays, RNA-Seq, pSILAC (1):
- CLDN1 (claudin 1)

Targets supported by Luciferase Reporter Assay, Other (18):
- C3orf18 (chromosome 3 open reading frame 18)
- ZIC3 (Zic family zinc finger 3)
- MARF1 (meiosis regulator and mRNA stability factor 1)
- PALD1 (phosphatase domain containing paladin 1)
- DET1 (DET1 partner of COP1 E3 ubiquitin ligase)
- MASTL (microtubule associated serine/threonine kinase like)
- CSF1R (colony stimulating factor 1 receptor)
- ARMC2 (armadillo repeat containing 2)
- PCDH9 (protocadherin 9)
- CEP83 (centrosomal protein 83)
- WBP1L (WW domain binding protein 1 like)
- SECISBP2 (SECIS binding protein 2)
- IL17RB (interleukin 17 receptor B)
- FAM91A1 (family with sequence similarity 91 member A1)
- CEP41 (centrosomal protein 41)
- AGO4 (argonaute RISC component 4)
- NOVA1 (NOVA alternative splicing regulator 1)
- LNX2 (ligand of numb-protein X 2)

Targets supported by Luciferase Reporter Assay, Other, PAR-CLIP (22):
- CARD11 (caspase recruitment domain family member 11)
- INPP5F (inositol polyphosphate-5-phosphatase F)
- TAF5L (TATA-box binding protein associated factor 5 like)
- INTS6 (integrator complex subunit 6)
- TBC1D14 (TBC1 domain family member 14)
- CYP2U1 (cytochrome P450 family 2 subfamily U member 1)
- LCORL (ligand dependent nuclear receptor corepressor like)
- CIAPIN1 (cytokine induced apoptosis inhibitor 1)
- ZKSCAN5 (zinc finger with KRAB and SCAN domains 5)
- IFT38 (intraflagellar transport 38)
- E2F2 (E2F transcription factor 2)
- ZNF273 (zinc finger protein 273)
- APAF1 (apoptotic peptidase activating factor 1)
- BACH1 (BTB domain and CNC homolog 1)
- MEF2A (myocyte enhancer factor 2A)
- DCUN1D2 (defective in cullin neddylation 1 domain containing 2)
- MBNL3 (muscleblind like splicing regulator 3)
- MED13L (mediator complex subunit 13L)
- PHF14 (PHD finger protein 14)
- NSD3 (nuclear receptor binding SET domain protein 3)
- ANAPC16 (anaphase promoting complex subunit 16)
- MORC3 (MORC family CW-type zinc finger 3)

Targets supported by Luciferase Reporter Assay, Other, PAR-CLIP, RNA-Seq (5):
GATM, WWC1, ETS1, HBP1, SMARCA4

Targets supported by Luciferase Reporter Assay, Other, PAR-CLIP, RNA-Seq, qCLASH (1):
- JARID2 (jumonji and AT-rich interaction domain containing 2)

Targets supported by Luciferase Reporter Assay, Other, pSILAC (2):
VPS35L, ARL15

Targets supported by Luciferase Reporter Assay, Other, qCLASH (1):
- VPS18 (VPS18 core subunit of CORVET and HOPS complexes)

Targets supported by Luciferase Reporter Assay, PAR-CLIP (4):
- FBXO11 (F-box protein 11)
- MSH6 (mutS homolog 6)
- MYB (MYB proto-oncogene, transcription factor)
- TM6SF1 (transmembrane 6 superfamily member 1)

Targets supported by Luciferase Reporter Assay, PAR-CLIP, qCLASH (1):
SH3PXD2A

Targets supported by Luciferase Reporter Assay, RNA-Seq (1):
- MAFB (MAF bZIP transcription factor B)

Targets supported by Luciferase Reporter Assay, RNA-Seq, Western Blot (1):
SOCS1

Targets supported by Luciferase Reporter Assay, RNA-Seq, pSILAC (2):
CEBPB, MYO10

Targets supported by Luciferase Reporter Assay, Western Blot, qPCR (1):
SOX6

Targets supported by Luciferase Reporter Assay, qCLASH (1):
- RUNX2 (RUNX family transcription factor 2)

Targets supported by Microarrays (1110):
FGF12, KRT18, ETHE1, TMEM267, TXLNG, ADAMTS6, POLDIP3, FKBP4, ARHGEF39, BANK1, PLCD3, MMACHC, CDKAL1, RIPK4, SLC39A9, PHLDA1, NACC2, SPTLC1, BANF1, SPTAN1, ADISSP, FBXO5, RGS20, BRD3, CCNYL1,
CD99, HSPB1, KRT9, GIN1, TRPC4, ZWINT, SH3RF2, PDE8B, POLM, UPF1, TRAPPC1, CYC1, PTPRR, NOP10, DEDD2, ITGA3, LSS, GREB1L, SERPINB5, GNB2, DPYSL3, ABCD3, NR2F6, GADD45G, PTS,
TNFRSF21, C1orf198, TAFA2, NXT2, GNB1, C5orf22, TPK1, PAPOLG, NIPSNAP3A, CFL1, CCNE2, EPHX1, DHX35, SLC25A39, SLFN12, IGFL1, CREB3, NAV3, KLHL11, CASK, NOG, FANCF, PAPSS2, SLC9A3-OT1, TRIM37,
INSL4, RTL8C, DIO2, KLF7, EGR2, AKIP1, TCAIM, SLC66A3, GPR176, CCDC120, ADGRG6, KDM3B, MTA2, SCAF1, PIEZO2, GFM2, GLUD1, CCDC154, HMGA1, TCF15, ACIN1, ENO1, SNX17, BMPER, FAP,
BMAL1, NR2F2, ZNF41, SLC17A5, FRMD6, ALYREF, CHP1, DNAJA4, DEPDC1, TAGLN, CAMK2D, PLPPR2, BACE2, BCAP29, NFX1, AUH, GRHPR, HHAT, ADAM17, LCN2, DMAC1, CFLAR, SH3GLB2, PDIA2, PLEC,
MYOF, OLFML2A, SF3A2, ACYP1, DPM3, FBLN5, IGFBP1, GPHN, UQCR10, TMEM9B, CLCN1, BBS12, HHEX, WDR59, C8orf88, PLCE1, RBBP4, MYO1B, TMEM256, ELAVL1, MINDY3, BTBD2, USP38, IKBKB, MTMR1,
MYL12A, CCNJL, ETV2, ANAPC5, SREK1IP1, CTXN1, PRUNE1, NAT1, RAB8A, MRPL34, RBKS, MPRIP, CDK7, PCNP, C1S, IDE, PPP1R14B, CSRP1, DNAJC14, MSANTD4, RBM4B, ALCAM, KRT13, HINT2, SEPTIN10,
PLPP2, MLF2, TSPAN12, COL4A3, DCAF17, AGAP6, INIP, EHD2, RTL8A, MBNL2, OSTF1, ERCC8, PTPRZ1, ABRAXAS2, KANK4, MLLT10, RFC3, ELK1, ZNF532, GMPR2, HOXC13, ANXA4, PPDPF, PIGO, SYNGR3,
CRYZ, DPM2, MPV17, WDR1, AMOTL1, CHKA, CRIM1, HACD3, ABL1, CDCP1, PREP, GLYR1, ABCA7, ZNF383, EGR1, NPHS1, AP1S3, SRSF10, UBE2C, PEX2, TOR1AIP1, TFAP2A, TMEM102, RIMS1, ANGPTL4,
ATP6V1F, IGFBP7, KNSTRN, MTA1, MAD2L2, DEPTOR, MUC1, ZNF24, LACTB, CWF19L1, IRF2, MFAP3L, OTUD3, AKAP1, ETV1, C14orf119, PLSCR4, TMEM97, LHX9, CSNK2A1, TBC1D23, LYSET, ECD, DKK3, HYLS1,
ZBTB1, PTPRG, CYB5R3, STOML2, MFAP5, RAC2, BTK, GMPR, PRR16, IRAK4, WDR45, DHRS1, ACLY, SNX3, PITHD1, PLEKHF2, PROSER2, C1orf53, ARIH1, RAP1GDS1, IL20RB, NUDT2, LIN9, ANXA5, MAX,
B3GNT2, UBE2M, CCNH, TUSC1, FSCN1, FRMD5, CCNDBP1, PTGR1, APPL2, TMEM126B, ADGRG2, ESYT2, UBXN6, C4orf33, RAPGEF1, ZNF571, SRSF1, MRPL42, TINAGL1, IDH3A, SULF2, CEP85, MYO5C, PDE10A, DSP,
ELL2, PPP1R11, ZFP64, GSTM4, NIPA1, TSPAN8, CD24, CAPN15, PGM2L1, SIGMAR1, PRRX2, OCRL, TPBGL, SLC22A4, TNNT1, MGAT2, USP31, HIBADH, KIF23, ADRB2, AJUBA, ADAM15, PIGC, PPP2R1B, ADA,
HSPA2, CARD16, UCHL1, CTSC, CNN1, RYK, PXK, XRN2, SNX19, ARF4, ATXN2L, ABCB1, TBC1D2, PRR14, FMC1, FBLIM1, HSPA6, P4HA1, RCAN1, SH3D19, PALMD, RAB11B, CCDC121, STAM2, GSX2,
MT-ND2, CHMP1B, CAPNS1, PGD, PLPP6, MEX3B, EPHA4, GRB14, KLHL9, CLIC3, OPTN, LDHC, VIM, PIERCE1, ZBTB6, FAM110B, MDK, WSB1, CT83, CHRNA5, AKR1B10, TSPAN2, SNX30, GRIK2, NCAPG2,
RRAS, ERG, DDA1, INTS12, CRB1, SUMO3, PSTPIP2, XAB2, ZC4H2, CDC37, IL18, MAP3K8, CSF2RA, TPM2, TEK, GTF2I, TNNC1, TRIM7, SLC25A1, RPP25L, WFDC2, MAP1LC3B, PRPF4, AOPEP, SMAGP,
ELOVL2, TCEAL1, AOX1, SLC31A2, DLX3, IFIT3, MORN2, FLOT1, PRR15, DHRS11, TBC1D30, LMBR1, WDR77, ATN1, PUS7L, MALL, NPIPA1, FKBP1A, KLHL23, SRD5A1, KAZN, PLAAT3, BCL2L13, EDN1, MRPS33,
VASP, TAF1, PLPP3, SLC25A51, LSM2, CXCL1, MIOS, RBM15B, PSENEN, NDUFAF7, ACOT13, GHDC, COL5A1, M6PR, SLC30A5, MOB3B, TMTC1, TRIM23, ZNF75D, C3, HSPD1, GRK2, ADORA2B, CDCA8, PRIM2,
NDRG3, NIBAN2, CLCN4, IL32, STT3A, CRIP2, BRD10, FBXO9, SLC9D1, RARG, ARHGEF28, KIF18A, DNAJB6, ABTB2, MAGEA11, HMCN1, PLCXD3, PRUNE2, ANP32A, CDC37L1, GPR137, STX16, CNOT8, LIMS2, SRSF4,
PGCKA1, BRCA2, RFC5, GNAL, ADCY6, ZNF521, SLC39A4, DUSP10, ZBED4, PDLIM7, TMEM205, CXCL8, IL11RA, LAP3, ABT1, ABHD6, SMC2, WNT5B, GSN, DOCK9, DKK1, BRD2, VCP, GNPDA2, KICS2,
BBOF1, EIF4B, RFX2, BDKRB1, TP53, ARHGEF9, FGFR1, NONO, IL7R, FBXO38, DAGLB, ANKRD1, PLXNA2, ASL, ATOSB, SMAD3, SPRYD4, FHL1, PPP2R1A, AQP3, ZSCAN1, VAMP4, PRDM13, PRSS12, ELP4,
CALM1, RANBP6, TYRO3, ABHD17C, MRPS10, NUP160, ZNF510, RASGRP1, ITGA6, HDGFL3, GLRB, NRROS, CDH12, PRKCD, SMARCD1, PBX3, EOLA2, ZNF566, SELENOW, CCR10, TMEM43, PPP1R12A, EPPK1, SMURF1, RAB27A,
SLC27A3, SLC25A20, GALNT6, RNF208, HSD3B7, DACT1, KBTBD4, DTX3, FAM194C, STX10, DUSP3, XPO5, S100A3, APLP1, LLPH, APOO, ORMDL2, RHOF, ENC1, MPI, ABCC2, COMMD1, TSN, ISG20, TCTA,
CCNA2, PGM2, NEXN, TBC1D19, CYB5R2, HECTD3, SLC4A2, CHST3, CAPSL, OST4, BOK, TMEM230, UBTF, CAVIN1, YAP1, TMEM165, HYI, KLHL1, PTX3, FLII, MARK4, HNRNPU, CSNK2B, ENTREP1, ZNF107,
AGBL5, BAG1, WASHC3, DNAAF2, NECTIN2, UBAP1, KRT14, MEIS1, INPP4B, LCN1, BLOC1S4, SEPTIN2, TESK1, ZKSCAN8, SEPTIN6, EGLN3, HOXC5, FKBP8, TTLL1, TUBGCP4, ROCK2, DEPDC7, UBE2QL1, ELP5, MAPKAPK2,
R3HDM4, TMEM259, HRCT1, ANKLE1, CHMP4B, LGALS2, MTX2, KIF3C, RECK, C18orf54, ZNF468, SYT8, HINT3, KCTD21, TXNDC16, MCCC2, HNRNPF, LBH, OSBPL3, SQLE, BSG, GYS1, ENG, PKIB, PHF23,
ME2, TEAD2, ABHD11, AP2A1, CHST8, PTHLH, SKA1, ATP6AP2, MGLL, CBLN2, MELK, TCEA2, LRRC41, GAB3, PPP4R3A, ME3, CPA4, IQGAP2, GLP2R, MED23, RLIG1, POLD4, KIF1C, UBE2T, IL13RA1,
PCBD1, ATG16L1, VSTM2L, TPP1, PLD3, DDX18, PNMA6A, PARP3, ALKBH5, ETNK1, RDX, EFHD2, GPNMB, SENP3, SERPINH1, ATOH8, DPEP3, TRIM8, C9orf40, ARHGDIB, ODF2, POLR1E, TFAP4, GLRX3, TIMP3,
CENPA, EME2, TIMP2, TM9SF4, MALT1, NAPA, BBS2, SINHCAF, PTGER2, TMEM100, GART, AKIRIN2, CHIC2, SLC71A3P, NUCB1, TRIM6, BORA, GFPT2, ABCA2, PSPC1, HHIP, AP1S1, SLC2A6, SACK1E, FBRS,
ROR1, RANBP9, ADIRF, GABARAPL2, PROS1, ZNF585A, SKP2, ST6GALNAC4, ZNF428, NCK2, LINS1, TFDP1, FANK1, SRGAP2, TRA2A, TOPORS, AKAP12, DIRAS3, RANGAP1, PLGRKT, TXNIP, GPR137C, DCDC2B, APLP2, TUBB6,
ADAMTS15, CCDC6, KDM1B, PRXL2C, CLUL1, SLAIN2, BAP1, CAV1, TOP3B, LGR5, EIF3I, PRKAG2, QKI, COCH, PPP4C, PCSK1, BOD1L1, MEOX1, EVA1A, NUSAP1, GTF2H1, HIGD2A, ARF3, EXOC6B, ADAM9,
NT5C, HOXC10, SEMA3C, C5orf46, PRPS1, SVIL, PTPRB, UBASH3B, KCNK2, MAP7D2, ZNF524, PNO1, GLOD4, SOS2, PLCL1, NFKB2, PRMT6, YWHAH, RAD17, PTPN23, EOLA1, HSF1, DCAF15, POLR2J, COL4A4,
LYPD1, AP3B1, SLC29A1, SEZ6L2, LAMP3, VWA5A, SAMD9, FBXO21, RPAP3, DARS2, ACTG2, ABLIM1, TOMM5, ISL1, SEL1L, MFAP2, HMG20B, TCEAL8, FAM171A2, FKBP5, H2AJ, DNAJB5, MAZ, MRPL50, EMC4,
PAPPA, UTP23, PRICKLE3, NYAP2, CCDC50, FAM219B, CYSRT1, NPR3, ARHGDIA, CARMIL1, DOLK, MIA3, DCTN3, CALD1, NOL6, GNG12, SLC22A5, UTP4, NAGA, CCDC88A, MRPS12, SORBS3, PXN, PTPRF, LDLR,
EBP, KLHDC3, DNAJB4, ATP12A, CAAP1, NUS1, CRYAB, ODAD2, PLAC1, ACTR8, ZNF185, ZNF879, PVR, TOMM22, MFN2, PHF20, EBF1, CYP24A1, MYO5B, EXOC4, ALDH6A1, FOLR1, CCDC80, SCG5, ALDH1B1,
CGGBP1, SCP2, TLK1, TMEM156, MPDU1, PPARG, CD70, CCDC85C, ADGRD1, CEP162, CDK9, CENPE, MED6, TYMS, MRPL2, STARD10, CAP2, KCNJ5-AS1, RRAS2, NEK2, SEC22B, CD276, MRPL36, S1PR3, DEDD,
MYH7, KLHL4, ARL6IP1, GSPT1, TAGLN2, CDK8, MVP, BLVRB, GGN, TNFSF9, GNG11, MYEOV, RAB5B, FZD1, TRNT1, RASEF, PI3, C9orf43, PIGP, UEVLD, CDA, OAT, GET3, RCL1, LAMP2,
P2RY2, CXCL2, MAGEA1, TLR4, UPRT, GDA, RIGI, SLC35F3, NRP1, PGGT1B, SLC35D1, APOLD1, PPP6R3, RSL1D1, BMP4, BCKDHB, SACK1A, LTC4S, FAHD1, IL15, NECAP1, PAFAH1B2, GPX3, STK32B, VLDLR,
PABPC4L, YBX1, TMEM45A, EN1, S100P, PLXNB1, SPTBN5, RASA3, IRF9, MOCS3, CKS2, HNRNPH1, STAT6, PROC, LOC730098, RHOA, FCMR, CA2, FAS, VDAC1, RPL3L, HDHD3, CNOT3, MTRR, LTBP2,
OLR1, MEX3D, FOXC2, CYB5D2, DYRK2, NAPB, TEAD1, TMEM139, SEC61A1, EPB41L1, ATP6V1G3, DDAH2, LSR, SNRNP27, VPS35, HACD1, MAP1LC3A, TLE1, ZBED11, RAB11FIP1, FZD6, MYL9, MLLT3, DCLRE1A, CASP8,
VTI1B, CD40LG, P4HB, PRKACA, TNKS2, ACOX3, CLIC2, FBN1, ZNF317, NOX4, SMARCAD1, CENPT, LAPTM4B, MMP1, OAS1, TMEM51, ENSA, NADK, RALB, SYNJ1, NARS2, CNTNAP3, STOM, ELF3, MCEE,
GLUD2, GOLGA7, DNM3, SH3BGRL3, CDK1, ZNF423, COL14A1, ZNF91, P2RX4, ACO1, RIDA, CCDC102A, PIK3CA, TPX2, FUT8, COL4A6, SCARB2, CCDC9B, NFS1, AMIGO1, CAPZB, SH3BGR, TRIM16, MAPRE3, CD9,
SHISA2, PNMA2, ATP2A3, TPD52L1, ZNF436, PDP1, MAMDC2, DGKA, CDC25A, SCOC, ORMDL3, NPC2, RELB, PDZD2, PATL1, MARS2, DCTD, MSLN, PRAME, SLC2A4RG, ZNF655, MARCKSL1, SEMA3F, KLF4, LOXL1,
MKX, PLCB1, RTBDN, CAV2, SIAE, SHROOM3, VEGFB, UBE4B, SDSL, SQOR, PLXNA3, CREBL2, IL4R, PLPP4, RNF19B, UBE2N, YKT6, ILK, HSP90AB1, PSMD10, SZRD1, KRT8, SLC4A7, FBLN1, HMMR,
TPST2, PIP4K2A, SGCE, PRPF39, CDKN3, PSMC3, CTSZ, UQCC1, DPY30, AFAP1L1

Targets supported by Microarrays, Other (2):
PLS1, MTNAP1

Targets supported by Microarrays, Other, PAR-CLIP (3):
- HERC4 (HECT and RLD domain containing E3 ubiquitin protein ligase 4)
- RBAK (RB associated KRAB zinc finger)
- SSX2IP (SSX family member 2 interacting protein)

Targets supported by Microarrays, Other, PAR-CLIP, RNA-Seq (3):
IRF2BP2, SLC35F2, TWF1

Targets supported by Microarrays, Other, PAR-CLIP, RNA-Seq, pSILAC (1):
LIN7C

Targets supported by Microarrays, Other, PAR-CLIP, pSILAC (2):
ARL6IP5, PAXBP1

Targets supported by Microarrays, Other, RNA-Seq (3):
ACTR2, FOXO3, MYBL1

Targets supported by Microarrays, Other, RNA-Seq, pSILAC (1):
- ARFIP1 (ARF interacting protein 1)

Targets supported by Microarrays, Other, RNA-Seq, pSILAC, qCLASH (1):
- RHEB (Ras homolog, mTORC1 binding)

Targets supported by Microarrays, PAR-CLIP (175):
TPM4, NREP, YWHAE, CRK, PLK4, TMPO, ARPC4, RBBP5, OXA1L, CXCR4, CPNE3, BRAF, DLAT, API5, CBX5, DSC3, CEBPZOS, G2E3, TNFAIP8, SLC1A1, GLIS3, MICB, ZNF675, FERMT2, BUB3,
MTDH, SGPP1, CHST11, APPL1, MAML2, BNIP3, WASHC4, ANTXR2, EGLN1, NUDCD2, ATG5, UBE2R2, MAP3K7, ZNF148, FRYL, ABHD2, LSM11, AP3S1, NCF2, UGCG, ACTB, SS18, HYCC1, SLC5A3, TRPS1,
RAB2B, RIT1, SLC41A2, BUB1, CYFIP2, TMEM245, CREB1, SMURF2, GPM6A, SMIM14, IL7, PCGF5, SLC44A2, WDFY3, MYH9, TSC2, GLCCI1, NFYA, CEP43, TMEM131L, TCF7L2, SFR1, POP1, ITCH, CDC42,
GLUL, KIAA0040, ZBTB18, SNRNP40, EXOC5, POLR1F, EPHA7, RNF38, TLN1, ABHD17B, ZMYM2, GLS, TAB3, ZNF644, XPO7, DCAF10, CDC42EP3, DCBLD2, KCTD15, MKLN1, GPD2, FAM107B, REEP1, EZR, ARFGEF1,
MAD2L1, CNOT7, DNAJA1, METTL21A, BMAL2, FLI1, KPNA5, PLAA, PIK3C2A, SMUG1, CITED2, CDK17, SNAPC3, JAK1, MCM4, RNGTT, FAM133A, SMARCA2, ARIH2, OTUD4, ZNF548, DIPK1A, LURAP1L, KIAA1191, FBXO28,
BAG2, SACK1D, PIP5K1A, IFIH1, CDYL, FIGNL1, SERPINI1, SLC39A8, LRP12, RAB5A, SGMS2, PRDX3, SIAH2, LYSMD3, GALT, STK38, CEP20, LIG4, HIPK3, GALNT7, TNFAIP6, NCBP1, SLC39A6, ZFAND5, ZDBF2,
DUSP5, ADIPOR1, SAR1B, DNAJB14, GPSM2, ADGRL2, ANXA1, ITGA4, UBE2G1, GLE1, TMED2, TBC1D5, AKT1S1, CD59, HSPA4, GON7, ZCCHC7, KIFAP3, CCDC126, PDE8A, SLC6A9, TMX1, ZNF12, SCO1, NEDD9

Targets supported by Microarrays, PAR-CLIP, RNA-Seq (74):
CCND1 SPRED1 CDK6 KPNA1 FBXO32 PAWR SREBF2 IL1RAP DIXDC1 TMTC2 C9orf78 MGST1 TNIK ATXN1L SLC25A37 TUBB PLCXD2 PKIA BLOC1S6 RNF217 BRWD1 PTAR1 SDE2 PLEKHB2 GPD1L
BMP2K PSKH1 MEX3C NAMPT NFIB PRSS23 FYTTD1 GANAB MFAP3 FEZ2 RAB8B AMMECR1 SLC39A10 ZBTB38 LMAN1 ELK3 PTPN12 RNASEH1 SLC11A2 DAZAP2 ARPC1A RND3 CLCN3 CCNG1 RAP2A
KCTD5 TMEM123 HMGCS1 SHC1 PHACTR2 TMEM64 CDC42EP4 GLRX DDX3X UBXN2B ZNF260 NEK7 SOCS6 STK38L IFIT2 LIFR EID2 OSTM1 UTP3 LOX MAP3K2 SLC26A2 SAR1A VKORC1L1

Targets supported by Microarrays, PAR-CLIP, RNA-Seq, Western Blot (1):
- ICAM1 (intercellular adhesion molecule 1)

Targets supported by Microarrays, PAR-CLIP, RNA-Seq, pSILAC (32):
B4GALT1, PEBP1, FAM120A, ABCC4, KYNU, TPRKB, BET1, IKBIP, UBE2D3, SYPL1, STAG2, PDE3A, GCLC, CFL2, SCAMP1, TPD52, WDFY1, PODXL, CUX1, PDLIM5, FMNL2, SLC25A40, PTPRJ, GNB4, DSG2,
SEPTIN11, PALLD, CPD, ASPH, ANKFY1, TOMM34, PSAT1

Targets supported by Microarrays, PAR-CLIP, RNA-Seq, pSILAC, qCLASH (2):
- PRKCI (protein kinase C iota)
- COLGALT1 (collagen beta(1-O)galactosyltransferase 1)

Targets supported by Microarrays, PAR-CLIP, RNA-Seq, qCLASH (3):
- DPY19L1 (dpy-19 like C-mannosyltransferase 1)
- PLEKHA3 (pleckstrin homology domain containing A3)
- RGP1 (RGP1 partner of RAB6A GEF complex)

Targets supported by Microarrays, PAR-CLIP, Western Blot (1):
MAPK14

Targets supported by Microarrays, PAR-CLIP, pSILAC (26):
- CTNNB1 (catenin beta 1)
